Organism: Homo sapiens
Source: miEAA, miRTarBase mature

microRNAs (24):
- hsa-miR-6722-3p
- hsa-miR-4270
- hsa-miR-4441
- hsa-miR-26b-5p
- hsa-miR-335-5p
- hsa-miR-6857-5p
- hsa-miR-4447
- hsa-miR-491-5p
- hsa-miR-6077
- hsa-miR-3616-5p
- hsa-miR-7-5p
- hsa-miR-6796-5p
- hsa-miR-6754-5p
- hsa-miR-6742-5p
- hsa-miR-3611
- hsa-miR-1909-3p
- hsa-miR-573
- hsa-miR-93-3p
- hsa-miR-373-3p
- hsa-miR-4795-5p
- hsa-miR-595
- hsa-miR-3151-5p
- hsa-miR-4472
- hsa-miR-4450

microRNA set: SLC25A23
